ligand-dependent nuclear receptor transcription coactivator activity (GO:0030374)
Danio rerio, FishEnrichr library GO Molecular Function 2018

Set type: genes annotated to a Gene Ontology molecular function

Genes (34):
- carm1 (coactivator associated arginine methyltransferase 1)
- ncoa1 (nuclear receptor coactivator 1)
- ncoa2 (nuclear receptor coactivator 2)
- ncoa3 (nuclear receptor coactivator 3)
- ncoa6 (nuclear receptor coactivator 6)
- nr1d1 (nuclear receptor subfamily 1, group d, member 1)
- nr1d2b (nuclear receptor subfamily 1, group D, member 2b)
- nr1d4a (nuclear receptor subfamily 1, group D, member 4a)
- nr1d4b (nuclear receptor subfamily 1, group D, member 4b)
- nr1h3 (nuclear receptor subfamily 1, group H, member 3)
- nr1h4 (nuclear receptor subfamily 1, group H, member 4)
- nr1h5 (nuclear receptor subfamily 1, group H, member 5)
- nr1i2 (nuclear receptor subfamily 1, group I, member 2)
- pparaa (peroxisome proliferator-activated receptor alpha a)
- pparab (peroxisome proliferator-activated receptor alpha b)
- pparda (peroxisome proliferator-activated receptor delta a)
- ppardb (peroxisome proliferator-activated receptor delta b)
- pparg (peroxisome proliferator-activated receptor gamma)
- ppargc1a (peroxisome proliferator-activated receptor gamma, coactivator 1 alpha)
- ppargc1b (peroxisome proliferator-activated receptor gamma, coactivator 1 beta)
- pprc1 (PPARG related coactivator 1)
- prkcbb (protein kinase C, beta b)
- raraa (retinoic acid receptor, alpha a)
- rarab (retinoic acid receptor, alpha b)
- rarga (retinoic acid receptor gamma a)
- rargb (retinoic acid receptor, gamma b)
- sfr1 (SWI5-dependent homologous recombination repair protein 1)
- si:dkey-93h22
- sra1 (steroid receptor RNA activator 1)
- thraa (thyroid hormone receptor alpha a)
- thrab (thyroid hormone receptor alpha b)
- thrb (thyroid hormone receptor beta)
- vdra (vitamin D receptor a)
- vdrb (vitamin D receptor b)
